Compounds and their targets, DrugCentral
Organism: Cavia porcellus

dioxadrol: Sigma non-opioid intracellular receptor 1 (SIGMAR1; pKi 7.46; membrane other)
diphenhydramine: Histamine H1 receptor (HRH1; pIC50 9; gpcr)
dolutegravir: Sigma non-opioid intracellular receptor 1 (SIGMAR1; pKi 7.15; membrane other)
donepezil: Sigma non-opioid intracellular receptor 1 (SIGMAR1; pKi 7.84; membrane other)
doxazosin: 5-hydroxytryptamine receptor 4 (HTR4; pKi 6.896; gpcr)
doxorubicin: 5-hydroxytryptamine receptor 4 (HTR4; pKi 5.682; gpcr)
droperidol: 5-hydroxytryptamine receptor 4 (HTR4; pKi 6.199; gpcr)
ebastine: Histamine H1 receptor (HRH1; pIC50 7.35; gpcr)
eluxadoline: Kappa-type opioid receptor (OPRK1; agonist; pKi 7.26; gpcr)
enprofylline: Adenosine A2a receptor (ADORA2A; pKi 4.04; gpcr)
enprofylline: Adenosine receptor A1 (ADORA1; pKi 4.22; gpcr)
epinastine: Histamine H1 receptor (HRH1; pIC50 8.8; gpcr)
epinephrine: Beta-1 adrenergic receptor (ADRB1; pKi 5.52; gpcr)
epirubicin: 5-hydroxytryptamine receptor 4 (HTR4; pKi 5.878; gpcr)
ergotamine: 5-hydroxytryptamine receptor 4 (HTR4; pKi 6.578; gpcr)
esatenolol: Beta-1 adrenergic receptor (ADRB1; pKd 7.62; gpcr)
esatenolol: Beta-2 adrenergic receptor (Adrb2; pKd 5.93; gpcr)
esmolol: Beta-1 adrenergic receptor (ADRB1; pKd 7; gpcr)
esmolol: Beta-2 adrenergic receptor (Adrb2; pKd 5.2; gpcr)
ethinylestradiol: 5-hydroxytryptamine receptor 4 (HTR4; pKi 5.877; gpcr)
famotidine: Histamine H2 receptor (HRH2; pKd 7; gpcr)
fenoterol: Beta-2 adrenergic receptor (Adrb2; pIC50 7.22; gpcr)
fentanyl: Kappa-type opioid receptor (OPRK1; pKi 6.71; gpcr)
fentanyl: Mu-type opioid receptor (OPRM1; pKi 8.07; gpcr)
fentanyl: Sigma non-opioid intracellular receptor 1 (SIGMAR1; pIC50 5.3; membrane other)
fentanyl: Sigma non-opioid intracellular receptor 1 (SIGMAR1; pIC50 5.3; unclassified)
flusalan: Mu-type opioid receptor (OPRM1; pIC50 7.92; gpcr)
flutamide: 5-hydroxytryptamine receptor 4 (HTR4; pKi 5.646; gpcr)
formoterol: Beta-2 adrenergic receptor (Adrb2; pEC50 8.8; gpcr)
haloperidol: Histamine H1 receptor (HRH1; pKi 6.4; gpcr)
haloperidol: Sigma non-opioid intracellular receptor 1 (SIGMAR1; pKi 9.08; membrane other)
haloperidol: Zinc finger protein 664 (ZNF664; pKi 8.18; unclassified)
histamine: Histamine H1 receptor (HRH1; pEC50 6.7; gpcr)
histamine: Histamine H2 receptor (HRH2; pEC50 6; gpcr)
histamine: Histamine H3 receptor (HRH3; pKi 9.84; gpcr)
histamine: Histamine H4 receptor (HRH4; pKi 8.22; gpcr)
icatibant: B2 bradykinin receptor (BDKRB2; pKi 9.96; gpcr)
ifenprodil: 3-beta-hydroxysteroid-delta(8),delta(7)-isomerase (EBP; pKi 8.57; unclassified)
ifenprodil: Sigma non-opioid intracellular receptor 1 (SIGMAR1; pKi 8.99; membrane other)
indacaterol: Beta-2 adrenergic receptor (Adrb2; pIC50 8.1; gpcr)
